Organism: Mus musculus
Source: MSigDB 2026.2.Mm, GO biological process

Members (18):
Adck2, Coq2, Coq3, Coq4, Coq5, Coq6, Coq7, Coq8a, Coq8b, Coq9, Fdx2, Fdxr, Ndufa9, Pdss1, Pdss2, Pptc7, Rtn4ip1, Ubiad1

Set: GOBP_QUINONE_BIOSYNTHETIC_PROCESS
quinone biosynthetic process
Exact source: GO:1901663
